# adult-onset leukoencephalopathy with axonal spheroids and pigmented glia

Organism: Homo sapiens
Source: Rat Genome Database disease ontology annotations
Evidence codes: EXP inferred from experiment; IAGP association of genotype and phenotype

A leukodystrophy that is characterized by progressive dementia, apraxia, apathy, impaired balance, parkinsonism, spasticity and epilepsy and has material basis in heterozygous mutation in the CSF1R gene on chromosome 5q32.

Genes annotated directly (2):
- CSF1R (colony stimulating factor 1 receptor): EXP from CTD; IAGP from ClinVar; IAGP from OMIM; 21 more
- AARS1 (alanyl-tRNA synthetase 1): IAGP from ClinVar PMID:31775912

Identifier: DOID:0080523
Synonyms: adult-onset leukodystrophy with neuroaxonal spheroids; ALSP; autosomal dominant leukoencephalopathy with neuroaxonal spheroids; familial dementia, Neumann type; familial progressive subcortical gliosis; GLIOSIS, FAMILIAL PROGRESSIVE SUBCORTICAL
Parent terms: is a autosomal dominant disease; is a leukodystrophy; is a Leukoencephalopathies
